crohn's disease
Homo sapiens, Harmonizome dataset GWASdb SNP-Disease Associations

An intestinal disease that involves inflammation located_in intestine. (Human Disease Ontology, DOID_8778)

Link: http://jjwanglab.org/gwasdb/gwasdb2/gwasdb2/go_trait/DOID:8778
Set type: disease
Association: gene-disease associations by manual GWAS curation
Measurement: genetic association by data aggregation from genome-wide association and other genetic association studies

Genes (252):
NOD2, ATG16L1, IL23R, CARD9, ZMIZ1, SNX20, SBNO2, LACC1, CARINH, SMAD3, GPR65, SEMA6A, MST1, KSR1, SP140, IFNGR2, NKX2-3, UBE2L3, PTPN2, TNFSF15, FUT2, STAT3, ZGPAT, AMT, THADA,
LOC285626, SCAMP3, CEP43, TYK2, BANK1, IL18RAP, ATG16L2, BTNL2, BSN, ANKRD55, RNASET2, PUS10, TMEM258, CLN3, GCKR, ERAP2, PPP5C, RSPO3, TNFSF8, KIF21B, DNMT3A, CDKAL1, ITLN1, RTEL1, IL2RA,
TAP1, PLCL1, JAZF1, BACH2, CPEB4, PER3, ZNF365, SLC22A23, ELF1, CCNY, TEX9, DENND1B, MLN, APEH, NKD1, SLAIN2, CAVIN1, SKAP2, CYLD, DAG1, JAK2, TCTA, NRAD1, C1orf141, INAVA,
OSBPL3, SLC22A4, HLA-DQB1, NOTCH1, LYRM4, RHOA, FCHSD2, NICN1, BCAS3, CD244, PSORS1C3, GRK5, TSBP1, USP4, PAK6, SLC35D1, LOC285484, NELL1, ITGA9, BSN-DT, HLA-DOB, DNAI4, CDC42SE2, WDR27, CAMK2G,
LDLRAD3, IL3, MYH16, CARD8, RAPGEF5, CACNA2D1, TAB1, TMEM47, MIER1, RAPGEF6, IQCB1, ACSL6, ZDHHC23, ZBTB16, F11, CAPZB, CCDC169, GPSM3, LOC728637, RUNX3, HCN1, CIBAR2, ANKRD44, ZNF664-FAM101A, TRAIP,
CCDC38, CAMKV, RALGDS, IP6K1, AKAP13, NCF4, SUGT1P3, PRIM2, FNIP1, ZFPM2, TTC6, CACNA1C, NEDD4L, BATF, IL1R2, BRD2, MUC21, MST1R, PRPF18, RADIL, FREM2, MON1A, ZNF532, COL11A2, FDPS,
ROR1, RHOU, NOTCH4, ASH1L, DZIP1, EPHB2, COL23A1, TET2, CHSY3, KAZN, SPON1, SORCS2, TNXB, SEMA3F, GSDMB, ATRNL1, CCDC91, SCN3A, HLA-DPB2, CLSTN2, DNAJC13, VAMP3, MACROD2, RNF5, FBXL13,
AGPAT1, HPSE2, MPP2, SORCS1, BCL9, POU5F1, LDLRAD4, MAML2, TBC1D1, TCF19, AGER, TAGAP, ANKS1A, GPC6, KAT6B, MB21D2, SLC9A4, CCHCR1, TAP2, ARHGAP19, GNG2, CLUL1, VSTM4, CHD9, RAB6B,
SLCO1B3, NAALADL2, TEX41, CSMD1, ZNF311, CD36, BRINP3, SULF2, MTMR3, QPCT, CFB, NPAS3, GDPD4, CCDC85A, HLA-DRA, CSF2RB, FHIT, MARCHF11, SRPK1, COL19A1, SLC14A2, TUBD1, HLA-DQA2, MIPEP, FERMT1,
PDE8A, TEK, HLA-C, PLPPR5, SPOCK1, NOS2, DNAH11, NPSR1, COL25A1, CNTNAP5, GRM5, SCUBE3, ITGB6, AGBL4, MINDY3, GRIN3A, RAB12, PPP2R2B, HLA-DQB2, MYO5B, WDR46, IMMP2L, SLC1A2, SIDT1, DSCAM,
DIP2B, SGCZ
